Regulon: PTF1 binding targets
Species: Arabidopsis thaliana
Database: Plant Cistrome DAP-seq (O'Malley et al. 2016)
Family: TCP
Product: plastid transcription factor 1
GEO sample: GSM1925650
Assay: DAP-seq on native, methylated leaf genomic DNA
Peaks: 185
Target rule: peak summit from 1,000 bp upstream to 200 bp downstream of the gene start

Genes with a peak near their start (60):
TPR3 RLP40 GATA19 RLP42 AT1G76980 AT2G07687 AT4G01130 AT3G61826 AGP15 AT2G08986 AT1G05650 AT5G56240 AT4G22530 AT3G41979 GBF2 AT5G18130 AT4G31441 AT1G06330 AT5G59020 AT3G32940 TIR1 AT5G18475 AT5G66770 AT4G35720 FBH3
AT4G24170 AT5G09620 AT1G71210 AT2G01010 AT1G64142 AT2G01023 RR18 AT5G40060 cpHsc70-1 AT5G49920 RLP41 BBX9 RLP39 GBF3 FLA17 AT3G62060 AT1G64140 AT5G05480 FBS4 OPT3 SYN1 AT1G60340 AT5G49138 AT1G61100 AT5G37570
AT3G01880 AT4G33960 DME SPL1 GTE2 ARP4 SPL12 EBS1 AT5G40050 U49.1
